Organism: Danio rerio
Source: FishEnrichr library Anatomy GeneRIF
Set type: genes linked to the term through PubMed papers that mention both

Genes (10):
amotl2a, bdnf, cxcl12a, gpc4, hdac3, lef1, ntrk2a, ntrk2b, snai1b, yap1

Gene list: lateral line primordium
